TIM22 mitochondrial import inner membrane insertion complex
Xenopus laevis, Gene Ontology annotations

A multi-subunit complex embedded in the mitochondrial inner membrane that mediates the inner membrane insertion of multi-transmembrane spanning proteins that contain internal targeting elements. In yeast cells, TIM22 is a 300-kDa complex, consisting of four membrane integral subunits, Tim22, Tim54, Tim18 and Sdh3, and a peripheral chaperone complex consisting of the small TIM proteins, Tim9-Tim10-Tim12.

Identifier: GO:0042721
Synonyms: mitochondrial inner membrane protein insertion complex; Tim22 complex
Parent terms: is a inner mitochondrial membrane protein complex
Aspect: cellular component
Evidence codes: IEA electronic annotation; ISS sequence or structural similarity

Genes annotated directly (5):
- agk.S (acylglycerol kinase S homeolog): part of, ISS
- timm10b.S (translocase of inner mitochondrial membrane 10 homolog B S homeolog): part of, ISS
- timm22.S (translocase of inner mitochondrial membrane 22 homolog S homeolog): part of, IEA; ISS
- timm29.L (translocase of inner mitochondrial membrane 29 L homeolog): part of, IEA
- timm29.S (translocase of inner mitochondrial membrane 29 S homeolog): part of, IEA
